protein localization to ciliary membrane (GO:1903441)
Caenorhabditis elegans, WormEnrichr library GO Biological Process GeneRIF Predicted zscore

Set type: genes predicted for the term from their co-expression with genes already linked to it

Genes (200):
sea-2, jnk-1, unc-70, mig-39, fhod-1, egl-30, fln-2, daf-19, scl-7, gei-8, che-11, egl-19, F28E10.1, shn-1, unc-33, R11G1.1, spc-1, vab-10, H11E01.3, lrch-1, F11D5.1, che-3, F14B4.1, dpy-21, ptp-1,
cdh-3, clec-161, unc-16, rga-9, C24A8.6, chts-1, ZC178.2, mab-20, ben-1, ccep-290, T28D6.4, ttx-1, cfi-1, F53B3.3, syg-2, ptr-5, sup-26, ZK287.1, unc-51, jac-1, lin-59, let-526, F26F12.3, F10G8.8, ddr-2,
alg-1, clec-130, gid-2, lad-2, lit-1, sqt-3, ttyh-1, egl-46, W03G11.4, wdr-62, dys-1, plc-1, afd-1, cmk-1, mpz-1, dlg-1, syd-1, unc-73, C06B8.7, gfrl-1, hmr-1, Y97E10AR.1, col-165, sql-1, F25F8.1,
sup-37, scd-1, vab-1, jph-1, hlb-1, Y39G10AR.11, lim-8, zag-1, rpi-2, Y75B8A.6, rig-1, F42C5.9, C11E4.6, K09F5.6, sma-1, gogo-1, C08G9.2, cutl-26, kpc-1, clec-78, rga-2, par-1, toe-4, cbp-1, ptp-3,
dip-2, cdh-9, dex-1, W06H8.6, hbl-1, plx-2, C35E7.4, F07C6.4, chd-7, unc-44, D2005.6, B0353.1, F52G3.1, dep-1, Y74C10AR.2, R09E10.5, Y73F8A.5, ZK265.7, mig-38, Y43F8C.16, ccb-1, jip-1, tln-1, C54G4.4, twk-11,
unc-2, jmjd-3.1, egl-2, magi-1, Y43F8C.3, zoo-1, syd-2, mig-10, apl-1, nrx-1, kel-1, mig-6, dyf-19, zfh-2, bug-1, rhgf-2, T28C6.7, nab-1, nlr-1, slo-1, crb-1, ephx-1, W06F12.2, F54C8.6, F58A4.1,
igcm-2, ifa-3, bam-2, exc-7, miz-1, syg-1, magu-3, col-76, lin-17, Y64G10A.7, sma-9, unc-68, ten-1, agr-1, madd-2, lin-14, aat-3, B0198.3, daf-3, ldb-1, tag-278, fmi-1, rpm-1, lrp-2, hum-4,
osg-1, ddr-1, C29H12.6, aex-3, Y54G2A.26, unc-53, unc-41, din-1, unc-34, pqn-41, fmil-1, cdh-1, gpb-1, Y110A2AL.6, ptr-25, ncam-1, daam-1, atgp-1, set-19, F47G4.4, Y67D8C.9, tub-2, F39C12.1, ZK1010.8, ctbp-1
